Set: toll-like receptor tlr6:tlr2 signaling pathway
Species: Homo sapiens
Database: Harmonizome dataset GO Biological Process Annotations
Description: A series of molecular signals initiated by the binding of a heterodimeric TLR6:TLR2 complex to one of it's physiological ligands, followed by transmission of the signal by the activated receptor, and ending with regulation of a downstream cellular process, e.g. transcription. (Gene Ontology, GO_0038124)
Link: http://amigo.geneontology.org/amigo/term/GO:0038124
Set type: biological process
Association: gene-biological process associations from curated gene annotations
Measurement: association by literature curation

Genes (70):
- IRAK2 (interleukin 1 receptor associated kinase 2)
- CREB1 (cAMP responsive element binding protein 1)
- TAB1 (TGF-beta activated kinase 1 (MAP3K7) binding protein 1)
- NFKBIA (NFKB inhibitor alpha)
- CD14 (CD14 molecule)
- MAP2K6 (mitogen-activated protein kinase kinase 6)
- PPP2R5D (protein phosphatase 2 regulatory subunit B'delta)
- TLR2 (toll like receptor 2)
- ATF2 (activating transcription factor 2)
- NFKB1 (nuclear factor kappa B subunit 1)
- TRAF6 (TNF receptor associated factor 6)
- ELK1 (ETS transcription factor ELK1)
- NFKB2 (nuclear factor kappa B subunit 2)
- IKBKB (inhibitor of nuclear factor kappa B kinase subunit beta)
- IRAK1 (interleukin 1 receptor associated kinase 1)
- FOS (Fos proto-oncogene, AP-1 transcription factor subunit)
- TLR6 (toll like receptor 6)
- DUSP7 (dual specificity phosphatase 7)
- RELA (RELA proto-oncogene, NF-kB subunit)
- MAP2K2 (mitogen-activated protein kinase kinase 2)
- NFKBIB (NFKB inhibitor beta)
- RIPK2 (receptor interacting serine/threonine kinase 2)
- MAPK10 (mitogen-activated protein kinase 10)
- DUSP4 (dual specificity phosphatase 4)
- MAP2K7 (mitogen-activated protein kinase kinase 7)
- MAPK7 (mitogen-activated protein kinase 7)
- MEF2A (myocyte enhancer factor 2A)
- IKBKG (inhibitor of nuclear factor kappa B kinase regulatory subunit gamma)
- PELI1 (pellino E3 ubiquitin protein ligase 1)
- MAP3K1 (mitogen-activated protein kinase kinase kinase 1)
- MAP2K3 (mitogen-activated protein kinase kinase 3)
- TAB2 (TGF-beta activated kinase 1 (MAP3K7) binding protein 2)
- MAPK1 (mitogen-activated protein kinase 1)
- JUN (Jun proto-oncogene, AP-1 transcription factor subunit)
- RPS6KA5 (ribosomal protein S6 kinase A5)
- PELI2 (pellino E3 ubiquitin protein ligase family member 2)
- RPS6KA1 (ribosomal protein S6 kinase A1)
- RPS6KA2 (ribosomal protein S6 kinase A2)
- MAPK14 (mitogen-activated protein kinase 14)
- MAPKAPK3 (MAPK activated protein kinase 3)
- MYD88 (MYD88 innate immune signal transduction adaptor)
- RPS6KA3 (ribosomal protein S6 kinase A3)
- MAP3K7 (mitogen-activated protein kinase kinase kinase 7)
- MAPK3 (mitogen-activated protein kinase 3)
- ATF1 (activating transcription factor 1)
- UBC (ubiquitin C)
- UBE2N (ubiquitin conjugating enzyme E2 N)
- MEF2C (myocyte enhancer factor 2C)
- NOD1 (nucleotide binding oligomerization domain containing 1)
- NOD2 (nucleotide binding oligomerization domain containing 2)
- IRAK4 (interleukin 1 receptor associated kinase 4)
- CDK1 (cyclin dependent kinase 1)
- UBA52 (ubiquitin A-52 residue ribosomal protein fusion product 1)
- DUSP3 (dual specificity phosphatase 3)
- MAP2K4 (mitogen-activated protein kinase kinase 4)
- MAPK8 (mitogen-activated protein kinase 8)
- TLR4 (toll like receptor 4)
- MAPK9 (mitogen-activated protein kinase 9)
- DUSP6 (dual specificity phosphatase 6)
- LY96 (lymphocyte antigen 96)
- BTK (Bruton tyrosine kinase)
- RPS27A (ribosomal protein S27a)
- TAB3 (TGF-beta activated kinase 1 (MAP3K7) binding protein 3)
- MAP2K1 (mitogen-activated protein kinase kinase 1)
- CHUK (component of inhibitor of nuclear factor kappa B kinase complex)
- MAPKAPK2 (MAPK activated protein kinase 2)
- UBB (ubiquitin B)
- CD36 (CD36 molecule (CD36 blood group))
- TIRAP (TIR domain containing adaptor protein)
- MAPK11 (mitogen-activated protein kinase 11)
